GO term: DNA replication origin binding
Species: Nakaseomyces glabratus CBS 138
Database: Gene Ontology annotations
Description: Binding to a DNA replication origin, a unique DNA sequence of a replicon at which DNA replication is initiated and proceeds bidirectionally or unidirectionally.
Identifier: GO:0003688
Parent terms: is a sequence-specific double-stranded DNA binding
Aspect: molecular function
Evidence codes: IEA electronic annotation

Genes annotated directly (2):
- CAGL0F04939g: enables, IEA
- CAGL0G06666g: enables, IEA
